Cell type: Muscle cells, Lung
Species: Mus musculus
Database: singleCellBase
Subtypes: Smooth muscle cells; Vascular smooth muscle cells
Papers: Distinct Mesenchymal Lineages and Niches Promote Epithelial Self-Renewal and Myofibrogenesis in the Lung | Lung-derived HMGB1 is detrimental for vascular remodeling of metabolically imbalanced arterial macrophages
Tissue: Lung

Markers, PMID 28886382 (1):
- Acta2 (actin alpha 2, smooth muscle, aorta)

Markers, PMID 28886382 (2):
SM22alpha, Acta2

Markers, PMID 32855420 (1):
- Acta2 (actin alpha 2, smooth muscle, aorta)
